Organism: Danio rerio
Source: FishEnrichr library Phenotype GeneRIF Predicted zscore
Set type: genes predicted for the term from their co-expression with genes already linked to it

Genes (83):
ahctf1, ahr2, aqp3a, ar, buc, calcrla, cav1, cavin1b, ccdc136b, ccl25b, cd2ap, creb3l2, csnk1da, cxcl12a, cxcl18b, cyp1c1, dusp6, ehd1b, erbb2, flii, foxc1b, foxq1a, foxq1b, gas6, gja1b,
gna12a, hmgcs1, igf2b, il6st, itga6b, itgav, itgb3a, jdp2b, jupa, krt8, loxa, lrrk2, ltbp3, lum, macf1a, mbpa, mid1ip1l, mmp14a, mmp14b, mmp2, mvp, mybpc1, myh9a, mylipa, myo18aa,
myo18ab, nme2b.2, notch2, nus1, pappa2, pard6gb, pdgfrb, pgk1, piezo1, plxnb2a.1, prkar1aa, ptges, rab11a, rbp4, rock2a, slc25a25a, slc26a2, slc4a4a, socs3a, spns2, spry4, sptan1, srgap2, stat6, sulf1,
svep1, tgfb3, thrb, tnfrsf1a, top2a, tp63, vclb, zbtb4

Set: glomerulus morphogenesis
